negative regulation of MyD88-independent toll-like receptor signaling pathway
Xenopus tropicalis, Gene Ontology annotations

Any process that stops, prevents, or reduces the frequency, rate, or extent of MyD88-independent toll-like receptor signaling pathway.

Identifier: GO:0034128
Synonyms: negative regulation of MyD88-independent TLR signaling pathway; negative regulation of MyD88-independent toll-like receptor signalling pathway
Parent terms: is a negative regulation of toll-like receptor signaling pathway; is a regulation of MyD88-independent toll-like receptor signaling pathway
Regulates: negatively regulates MyD88-independent toll-like receptor signaling pathway
Aspect: biological process
Evidence codes: IEA electronic annotation

Genes annotated directly (1):
- sarm1 (sterile alpha and TIR motif containing 1): acts upstream of or within, IEA
